Organism: Drosophila melanogaster
Source: FlyBase signaling pathways

Members (58):
Pp2A-29B tow mir-10 mir-958 Cul4 mts krz Gbeta13F Smurf mir-932 Nedd4 Hrs TER94 Cul1 HDAC1 cos Roc1a Gprk2 dco Sulf1 Sac1 rdx tai sqh CkIalpha
flw Pka-R1 Pp1alpha-96A Ufd1 ptc Pp4-19C eff Pka-C1 sgg Nedd8 Ulp1 mir-960 Uba3 CG5504 Su(fu) Npl4 fu Gbeta76C Su(dx) mir-5 pic PPP4R2r mir-7 Synj Pp1-13C
Gug mir-14 Cul3 UbcE2M Rack1 Herc4 slmb wdb

Pathway: Negative regulators of hedgehog signaling pathway (HH-SMON)
Identifier: FBgg0000980
Parent terms: subgroup of Hedgehog signaling pathway (HH-SMO)
